Organism: Pseudomonas aeruginosa PAO1
Source: iModulonDB, dataset precise364
Method: independent component analysis of an RNA expression compendium
Expression variance explained: 1.42%

Member genes:
- prtN (PA0610): transcriptional regulator PrtN [Function unknown]
- ptrB (PA0612): repressor PtrB [Signal transduction mechanisms]
- PA0613: hypothetical protein
- PA0614: hypothetical protein [Function unknown]
- PA0615: hypothetical protein
- PA0616: hypothetical protein [Function unknown]
- PA0617: bacteriophage protein [Function unknown]
- PA0618: bacteriophage protein [Function unknown]
- PA0619: bacteriophage protein [Function unknown]
- PA0620: bacteriophage protein [Function unknown]
- PA0621: hypothetical protein [Defense mechanisms]
- PA0622: bacteriophage protein [Function unknown]
- PA0623: bacteriophage protein [Function unknown]
- PA0624: hypothetical protein [Function unknown]
- PA0625: hypothetical protein
- PA0626: hypothetical protein [Function unknown]
- PA0627: hypothetical protein [Function unknown]
- PA0628: hypothetical protein [Function unknown]
- PA0629: hypothetical protein [Function unknown]
- PA0630: hypothetical protein
- PA0631: hypothetical protein
- PA0633: hypothetical protein [Function unknown]
- PA0634: hypothetical protein [Function unknown]
- PA0635: hypothetical protein
- PA0636: hypothetical protein [Cell cycle control, cell division, chromosome partitioning]
- PA0637: hypothetical protein [Function unknown]
- PA0638: bacteriophage protein [Function unknown]
- PA0639: hypothetical protein [Cell wall/membrane/envelope biogenesis]
- PA0640: bacteriophage protein [Function unknown]
- PA0641: bacteriophage protein [Function unknown]
- PA0643: hypothetical protein
- PA0644: hypothetical protein
- PA0645: hypothetical protein
- PA0646: hypothetical protein
- PA0647: hypothetical protein
- PA0648: hypothetical protein
- PA0670: hypothetical protein [Replication, recombination and repair]
- ampDh3 (PA0807): protein AmpDh3 [Defense mechanisms]
- PA0808: hypothetical protein [Function unknown]
- PA0817: ring-cleaving dioxygenase [Function unknown]
- PA0819: hypothetical protein
- PA0907: hypothetical protein
- PA0908: hypothetical protein [Function unknown]
- PA0909: hypothetical protein [Function unknown]
- PA0910: hypothetical protein
- PA0911: hypothetical protein
- pyoS5 (PA0985): pyocin S5 [Function unknown]
- pys2 (PA1150): pyocin-S2 [Function unknown]
- PA2027: hypothetical protein
- PA2288: hypothetical protein
- PA3866: pyocin protein [Function unknown]

iModulon: Sigma-70 iModulon
Regulator: Sigma-70
Function: Prophages (YMC11/02/R656)
Category: Prophages
Overlap with the known regulon: precision 59%, recall 100%
